KBTBD8 (Homo sapiens): relations recorded in MSigDB transcription factor motif sets

KBTBD8 has its expression controlled by BACH1; BACH2; JUN; MEIS1; NFE2; NFE2L2; POU2F1; STAT5B; TCF3; TP53; YY1; ZEB1.